# spermatogenic failure 3

Organism: Rattus norvegicus
Source: Rat Genome Database disease ontology annotations
Evidence codes: ISO sequence orthology

A spermatogenic failure that is characterized by autosomal dominant inheritance of nonobstructive asthenozoospermia that has material basis in heterozygous mutation in the SLC26A8 gene on chromosome 6p21.

Genes annotated directly (35):
- Rec8 (REC8 meiotic recombination protein): ISO from ClinVar PMID:25741868
- Tex14 (testis expressed 14, intercellular bridge forming factor): ISO from ClinVar PMID:25741868
- Foxp3 (forkhead box P3): ISO from ClinVar PMID:24258212
- M1ap (meiosis 1 associated protein): ISO from ClinVar PMID:25741868
- Ddx3y (DEAD box helicase 3, Y-linked): ISO from ClinVar PMID:25741868
- Rnf212 (ring finger protein 212): ISO from ClinVar PMID:25741868
- Tdrd12 (tudor domain containing 12): ISO from ClinVar PMID:25741868
- Msh6 (mutS homolog 6): ISO from ClinVar PMID:15483016
- Axdnd1 (axonemal dynein light chain domain containing 1): ISO from ClinVar PMID:25741868
- Terb2 (telomere repeat binding bouquet formation protein 2): ISO from ClinVar PMID:25741868
- Zmynd15 (zinc finger, MYND-type containing 15): ISO from ClinVar PMID:25741868
- Tex15 (testis expressed 15, meiosis and synapsis associated): ISO from ClinVar PMID:25741868
- Mybpc3 (myosin binding protein C3): ISO from ClinVar PMID:11499718
- Trim71 (tripartite motif containing 71): ISO from ClinVar PMID:25741868
- Mcmdc2 (minichromosome maintenance domain containing 2): ISO from ClinVar PMID:25741868
- Srsf6 (serine and arginine rich splicing factor 6): susceptibility, ISO PMID:24661730
- Fbn1 (fibrillin 1): ISO from ClinVar PMID:25741868
- Tnni3 (troponin I3, cardiac type): ISO from ClinVar PMID:11815426
- Nr5a1 (nuclear receptor subfamily 5, group A, member 1): ISO from ClinVar PMID:25741868
- Tex11 (testis expressed 11): ISO from ClinVar PMID:25970010
- Zswim7 (zinc finger, SWIM-type containing 7): ISO from ClinVar
- Pnldc1 (PARN like ribonuclease domain containing exonuclease 1): ISO from ClinVar PMID:25741868
- Kcnq1 (potassium voltage-gated channel subfamily Q member 1): ISO from ClinVar PMID:10728423
- Brca2 (BRCA2, DNA repair associated): ISO from ClinVar PMID:10359546
- Dmc1 (DNA meiotic recombinase 1): ISO from ClinVar
- Six6os1 (Six6 opposite strand transcript 1): ISO from ClinVar
- Rad21l1 (RAD21 cohesin complex component like 1): ISO from ClinVar PMID:25741868
- Dmrt1 (doublesex and mab-3 related transcription factor 1): ISO from ClinVar PMID:25741868
- Slc26a8 (solute carrier family 26 member 8): ISO from CTD; ISO from OMIM; ISO from ClinVar PMID:25741868
- Spo11 (SPO11 initiator of meiotic double strand breaks): ISO from ClinVar PMID:25741868
- Stag3 (STAG3 cohesin complex component): ISO from ClinVar PMID:25741868
- Msh4 (mutS homolog 4): ISO from ClinVar PMID:25741868
- Klhl10 (kelch-like family member 10): ISO from ClinVar PMID:25741868
- Lmna (lamin A/C): ISO from ClinVar PMID:12628721
- Ar (androgen receptor): ISO from ClinVar PMID:1316540

Identifier: DOID:0070168
Synonyms: non-obstructive azoospermia; nonobstructive azoospermia; SPGF3
Parent terms: is a autosomal dominant disease; is a spermatogenic failure; is a azoospermia
